Organism: Homo sapiens
Source: GenCC gene-disease validity submissions

Genes (1):
- IL17F (interleukin 17F): limited (unknown, Labcorp Genetics (formerly Invitae)) PMID:21350122; limited (autosomal dominant, PanelApp Australia) PMID:21350122

Disease: candidiasis, familial, 6
Identifier: MONDO:0013503
